# rhizomelic chondrodysplasia punctata type 2

Organism: Mus musculus
Source: Alliance of Genome Resources disease annotations
Evidence codes: IEA electronic annotation; TAS traceable author statement

A rhizomelic chondrodysplasia punctata that has material basis in autosomal recessive inheritance of homozygous or compound heterozygous mutation in the GNPAT gene on chromosome 1q42.2.

Associated genes (1):
- Gnpat (glyceronephosphate O-acyltransferase): implicated, TAS (Gnpat<tm1Just>) PMID:12874108 | implicated via orthology, IEA based on GNPAT (Hsa)

Identifier: DOID:0110852
Synonyms: Chondrodysplasia punctata, rhizomelic, due to DHAPAT deficiency; Chondrodysplasia Punctata, Rhizomelic, Due To Dihydroxyacetonephosphate Acyltransferase Deficiency; DHAPAT deficiency; Dihydroxyacetonephosphate acyltransferase deficiency; Glyceronephosphate acyltransferase deficiency; Glyceronephosphate O-Acyltransferase Deficiency
Parent terms: is a rhizomelic chondrodysplasia punctata
